abnormal sensory capabilities/reflexes/nociception
Mus musculus, Mouse Genome Informatics, Mammalian Phenotype annotations of single-gene genotypes

inability or altered ability to respond to a sensory stimulus

Identifier: MP:0002067
Synonyms: neurological/behavioral: sensory capabilities/reflexes/nociception abnormalities; neurological/behavioural: sensory capabilities/reflexes/nociception abnormalities
Parent terms: is a abnormal behavior
Child terms with annotated genes: hyperresponsive (7); abnormal reflex (1370); abnormal touch/nociception (379); abnormal thermosensation (9); abnormal touch escape response (4)
Further genes annotated only to more specific terms: 1536

Genes whose perturbation gives this phenotype (28):
- Abhd13 (abhydrolase domain containing 13): Abhd13<em1(IMPC)Mbp>/Abhd13<em1(IMPC)Mbp>
- Alg6 (ALG6 alpha-1,3-glucosyltransferase): Alg6<em1(IMPC)Tcp>/Alg6<+>
- Atp6v0a4 (ATPase, H+ transporting, lysosomal V0 subunit A4): Atp6v0a4<tm1.1Fekf>/Atp6v0a4<tm1.1Fekf> PMID:22872862
- Bhlhe22 (basic helix-loop-helix family, member e22): Bhlhe22<tm1Meg>/Bhlhe22<tm1Meg> PMID:20346763
- Cacna1b (calcium channel, voltage-dependent, N type, alpha 1B subunit): Cacna1b<tm1Hssh>/Cacna1b<tm1Hssh> PMID:11520183
- Cacna1e (calcium channel, voltage-dependent, R type, alpha 1E subunit): Cacna1e<tm1Ttan>/Cacna1e<tm1Ttan> PMID:10801976
- Cgnl1 (cingulin-like 1): Cgnl1<em1(IMPC)Mbp>/Cgnl1<em1(IMPC)Mbp>
- Cimip7 (ciliary microtubule inner protein 7): BC048562<tm1b(KOMP)Wtsi>/BC048562<tm1b(KOMP)Wtsi>
- Clcn1 (chloride channel, voltage-sensitive 1): Clcn1<m1Anu>/Clcn1<m1Anu>
- Cp (ceruloplasmin): Cp<tm1b(KOMP)Wtsi>/Cp<tm1b(KOMP)Wtsi>
- Ehmt1 (euchromatic histone methyltransferase 1): Ehmt1<tm1Yshk>/Ehmt1<+> PMID:23175442
- Flt1 (FMS-like tyrosine kinase 1): Flt1<tm1Msh>/Flt1<tm1Msh> PMID:21248239
- Grid2 (glutamate receptor, ionotropic, delta 2): Grid2<ho-Nancy>/Grid2<ho-Nancy> PMID:2400906
- Islr2 (immunoglobulin superfamily containing leucine-rich repeat 2): Islr2<tm1.1Ddg>/Islr2<tm1.1Ddg> PMID:19755105
- Ndufs4 (NADH:ubiquinone oxidoreductase core subunit S4): Ndufs4<tm1.1Rpa>/Ndufs4<tm1.1Rpa> PMID:20534480
- Ngfr (nerve growth factor receptor (TNFR superfamily, member 16)): Ngfr<tm1Jae>/Ngfr<tm1Jae> PMID:1317267
- Nos2 (nitric oxide synthase 2, inducible): Nos2<tm1Mrl>/Nos2<tm1Mrl> PMID:11379816
- Nr2e1 (nuclear receptor subfamily 2, group E, member 1): Nr2e1<frc>/Nr2e1<frc> PMID:11997145
- Ntf3 (neurotrophin 3): Ntf3<tm1Jae>/Ntf3<tm1Jae> PMID:7514502
- Pah (phenylalanine hydroxylase): Pah<enu2>/Pah<enu2> PMID:8375656; Pah<enu3>/Pah<enu3> PMID:8375656
- Pcdh9 (protocadherin 9): Pcdh9<tm1Mjhk>/Pcdh9<tm1Mjhk> PMID:25802080
- Pink1 (PTEN induced putative kinase 1): Pink1<tm1.1Wrst>/Pink1<tm1.1Wrst> PMID:22265660
- Plcb2 (phospholipase C, beta 2): Plcb2<tm1Dwu>/Plcb2<tm1Dwu> PMID:26046438
- Serpine2 (serine (or cysteine) peptidase inhibitor, clade E, member 2): Serpine2<tm1Dmn>/Serpine2<tm1Dmn> PMID:15509762
- Sox2 (SRY (sex determining region Y)-box 2): Sox2<lcc>/Sox2<ysb> PMID:12036291; Sox2<lcc>/Sox2<lcc> PMID:12036291
- Tenm3 (teneurin transmembrane protein 3): Tenm3<tm1Cal>/Tenm3<tm1Cal> PMID:17803360
- Trpv4 (transient receptor potential cation channel, subfamily V, member 4): Trpv4<tm1Msz>/Trpv4<tm1Msz> PMID:12692122
- Vegfb (vascular endothelial growth factor B): Vegfb<tm1Ueks>/Vegfb<tm1Ueks> PMID:21248239
